Organism: Caenorhabditis elegans
Source: WormEnrichr library Anatomic Associations WormBase 2018
Set type: genes associated with an anatomical structure

Genes (18):
- dpy-19 (C-mannosyltransferase dpy-19)
- peb-1 (FLYWCH-type zinc finger-containing protein peb-1)
- lin-22 (Helix-loop-helix protein lin-22)
- nhr-168 (Nuclear Hormone Receptor family)
- scc-1 (Sister chromatid cohesion protein 1)
- nhr-25 (Nuclear hormone receptor family member nhr-25)
- vab-1 (Ephrin receptor 1)
- cye-1 (G1/S-specific cyclin-E)
- pax-3 (Paired box protein 3 homolog)
- cki-1 (Cyclin-dependent kinase inhibitor 1)
- egl-18 (Putative transcription factor egl-18)
- cam-1 (Tyrosine-protein kinase receptor cam-1)
- rnt-1 (Runt-related transcription factor rnt-1)
- cdh-3 (Cadherin-3)
- ceh-20 (Homeobox protein ceh-20)
- plx-1 (Sema domain-containing protein)
- ceh-16 (Homeobox protein engrailed-like ceh-16)
- daf-3 (Smad protein daf-3)

Set: V3L(WBbt:0004898)
